BASAN syndrome
Drosophila melanogaster, Alliance of Genome Resources disease annotations

An ectodermal dysplasia that is characterized by neonatal blisters and milia and congenital absence of dermatoglyphics on the hands and feet.

Identifier: DOID:0080725
Synonyms: ADERMATOGLYPHIA WITH CONGENITAL FACIAL MILIA AND ACRAL BLISTERS, DIGITAL CONTRACTURES, AND NAIL ABNORMALITIES; ECTODERMAL DYSPLASIA, ABSENT DERMATOGLYPHIC PATTERN, CHANGES IN NAILS, AND SIMIAN CREASE; ectodermal dysplasia, absent dermatoglyphics
Parent terms: is a ectodermal dysplasia; is a Malformed Nails
Evidence codes: IEA electronic annotation

Associated genes (1):
- Etl1 (Etl1): implicated via orthology, IEA based on SMARCAD1 (Hsa)
